Regulator: Stat5a (signal transducer and activator of transcription 5A)
Organism: Mus musculus
Source: RegNetwork

Targets (1199):
0610040F04Rik, 1700003D09Rik, 1700012D01Rik, 1700067K01Rik, 2410006H16Rik, 2500004C02Rik, 2610016A17Rik, 2700069I18Rik, 2810433D01Rik, 4732471J01Rik, 4921504A21Rik, 4921511C10Rik, 4921531C22Rik, 4930542C21Rik, 4931429P17Rik, 5730420D15Rik, 6430550D23Rik, 8430436N08Rik, 9230116N13Rik, 9330188P03Rik, A630012P03Rik, A630075F10Rik, Abcc4, Abcd1, Abcg4,
Abi1, Abl1, Abtb1, Acaa2, Acacb, Actbl2, Actl7a, Ada, Adam29, Adamts1, Adamts12, Adamts14, Adgrb3, Adgrl2, Adprm, Adrb2, Aebp1, AI504432, Akap8l, Akr7a5, Akt1, Aldh3a1, Aldoc, Alg14, Ambp,
Amigo3, Anapc11, Angpt1, Ank3, Ankrd34c, Ankrd39, Anxa7, Ap1g2, Ap2b1, Ap5b1, Apbb1, Aprt, Areg, Arf3, Arhgap36, Arhgap44, Arhgef11, Arhgef2, Arhgef5, Arid4b, Armc8, Armcx4, Arrdc5, Ascl3, Asph,
Aste1, Atf6b, Atg9a, Atg9b, Atp1a2, Atp1b4, Atp5f1d, Atp5mc2, Atp5pd, Atp6v0d1, Atpaf2, Atxn7l2, AY512931, Azi2, BC018242, BC030500, BC053749, BC065397, BC096441, Bcl10, Bcl2l1, Bcl2l12, Bcl6, Bclaf1, Bcr,
Bdkrb1, Bdnf, Bet1, Bhlhe22, Bik, Bmp5, Bmpr1b, Boc, Bpifb4, Brat1, Brca1, Brca2, Brme1, Btbd9, Btk, Btrc, C1ra, C2cd2l, Cacna1d, Cacna1e, Calb1, Calb2, Camk2n2, Casr, Cbl,
Ccdc14, Ccdc78, Ccl2, Ccnd1, Ccnd2, Ccnd3, Cd19, Cd244a, Cd47, Cd74, Cdh1, Cdk16, Cdk9, Cdkn2c, Cenpt, Cep15, Cep41, Cers1, Cert1, Ces2h, Cetn2, Chst14, Cish, Clcn2, Cldn10,
Cldn12, Cldn19, Clec1b, Clhc1, Clnk, Clns1a, Cnga4, Cnot6, Cntnap3, Col22a1, Col4a5, Col6a5, Coq8b, Cox5b, Cpap, Cpeb4, Cpne8, Cpsf2, Crebbp, Crem, Crkl, Crtc2, Cryab, Crybg3, Crygb,
Csn1s1, Ctbp2, Ctxn3, Cxcl14, Cxcl17, Cyp1b1, Cyp39a1, Cyth3, D630013N20Rik, D730045A05Rik, D830032E09Rik, Dact1, Dbc1, Dbp, Dcaf13, Dclre1a, Dclre1c, Dctn5, Dcx, Dda1, Ddr1, Ddx17, Ddx19b, Ddx28, Ddx3x,
Defb19, Dennd4a, Dgkh, Dgkz, Dlx1, Dlx4os, Dlx6os2, Dmrt1i, Dnajc16, Dnajc27, Dnmt3a, Dok1, Dpy19l4, Drc7, Dtx2, Dusp1, Dusp13, Dvl2, Ece1, Ecel1, Ech1, Edem3, Edn2, Egfr, Egr1,
Egr4, Ehmt2, Eif1ad, Eif2b4, Eif4e, Elf5, Elmo1, Elmod3, Elovl6, Emilin1, Emx2, Eno3, Enpp2, Ep300, Epb41l1, Epha4, Epo, Epor, Erbb4, Ergic1, Esco2, Espn, Esr1, Etv2, Etv3,
Etv5, Etv6, Evpl, Evx1os, F9, Fam124a, Fam219a, Fam227a, Fam229a, Fam229b, Fastk, Fat2, Fbxl19, Fbxl9, Fbxw2, Fcgr1, Fermt2, Fermt3, Fes, Fga, Fiz1, Flt3, Fosl1, Foxk1, Foxk2,
Foxp3, Fxyd7, Fyn, G630025P09Rik, Gabarapl2, Gal3st1, Galnt3, Ganab, Gart, Gata5os, Gatb, Gdf1, Gen1, Gfap, Ghr, Gja5, Gjb4, Glra2, Gltpd2, Glycam1, Gm10069, Gm13544, Gm14204, Gm15441, Gm15772,
Gm15941, Gm16617, Gm16701, Gm17762, Gm20110, Gm20597, Gm4262, Gm8179, Gm973, Gmppb, Golga7, Gpc3, Gpr179, Gramd2a, Grhl1, Gria2, Grn, Gsk3a, Gsk3b, Gtf3c5, Gucy2e, H1f8, H2-D1, H2-Eb1, H2-L,
H2-Q10, H2ac23, H2ac6, H2bc21, H2bc27, H4c17, H4c18, H6pd, Hace1, Hamp, Hdac1, Helz, Hhatl, Hist1h2ap, Hjv, Hnrnpdl, Hnrnpul2, Homer2, Hook2, Hoxa1, Hoxa11, Hoxa2, Hoxb13, Hoxb3, Hoxb4,
Hoxb7, Hsd3b7, Id3, Idh3b, Idh3g, Ifrd2, Ift43, Ift70b, Ift80, Igdcc3, Igflr1, Igsf6, Ikbkg, Ikzf4, Il18bp, Il1rn, Il2, Ilk, Ints5, Irak4, Irf1, Irf2bp1, Irf9, Irx1, Itga8,
Itih1, Itih4, Itpkc, Itsn1, Ivl, Jade3, Jag2, Jak1, Jak2, Jak3, Jun, Kazald1, Kbtbd4, Kcnk6, Kcnq4, Kdm5b, Kera, Kif3c, Kif4, Kit, Klf5, Klhl15, Krt15, Krtap16-1, Krtcap2,
Lama1, Lancl3, Larp6, Lcmt2, Ldb3, Lepr, Letm2, Lhfpl2, Lhx5, Lmna, Lmo1, Lpo, Lpp, Lppos, Lrp1b, Lrrc8b, Lrrk1, Lrtm1, Lta, Ltap1, Lurap1, Ly6h, Lysmd1, Lyzl6, Maf,
Man1a, Mansc1, Map2k3, Map2k3os, Map3k14, Map3k5, Mapk10, Mapk12, Marchf11, Masp2, Mea1, Med24, Med9, Mef2c, Meg3, Mesp1, Mesp2, Mettl22, Mettl8, Mideas, Mir106b, Mir1187, Mir1193, Mir1197, Mir130c,
Mir133c, Mir145a, Mir146b, Mir154, Mir1895, Mir1900, Mir1904, Mir1906-1, Mir1906-2, Mir1907, Mir1938, Mir1945, Mir1950, Mir1956, Mir2139, Mir218-2, Mir25, Mir26b, Mir2861, Mir3064, Mir3081, Mir3089, Mir3099, Mir323, Mir328,
Mir329, Mir343, Mir369, Mir377, Mir3960, Mir3961, Mir3964, Mir3966, Mir409, Mir410, Mir412, Mir451a, Mir466j, Mir467g, Mir494, Mir496a, Mir5097, Mir5104, Mir5113, Mir5122, Mir5130, Mir541, Mir543, Mir5709, Mir6244,
Mir6341, Mir6342, Mir6346, Mir6352, Mir6353, Mir6357, Mir6368, Mir6373, Mir6379, Mir6386, Mir6390, Mir6395, Mir6397, Mir6402, Mir6410, Mir6420, Mir6541, Mir666, Mir669g, Mir669i, Mir669j, Mir679, Mir682, Mir687, Mir688,
Mir706, Mir710, Mir711, Mir717, Mir721, Mir758, Mir759, Mir767, Mir873b, Mir92b, Mir93, Mixl1, mmu-let-7b-3p, mmu-let-7b-5p, mmu-let-7c-2-3p, mmu-let-7c-5p, mmu-let-7i-3p, mmu-let-7i-5p, mmu-miR-101a-3p, mmu-miR-101a-5p, mmu-miR-106b-3p, mmu-miR-106b-5p, mmu-miR-107-3p, mmu-miR-107-5p, mmu-miR-1193-3p,
mmu-miR-1193-5p, mmu-miR-1197-3p, mmu-miR-1197-5p, mmu-miR-1198-3p, mmu-miR-1198-5p, mmu-miR-1251-3p, mmu-miR-1251-5p, mmu-miR-128-2-5p, mmu-miR-128-3p, mmu-miR-130b-3p, mmu-miR-130b-5p, mmu-miR-132-3p, mmu-miR-132-5p, mmu-miR-135a-1-3p, mmu-miR-135a-5p, mmu-miR-140-3p, mmu-miR-140-5p, mmu-miR-143-3p, mmu-miR-143-5p, mmu-miR-144-3p, mmu-miR-144-5p, mmu-miR-145a-3p, mmu-miR-145a-5p, mmu-miR-146b-3p, mmu-miR-146b-5p,
mmu-miR-148b-3p, mmu-miR-148b-5p, mmu-miR-149-3p, mmu-miR-149-5p, mmu-miR-150-3p, mmu-miR-150-5p, mmu-miR-154-3p, mmu-miR-154-5p, mmu-miR-15b-3p, mmu-miR-15b-5p, mmu-miR-16-2-3p, mmu-miR-16-5p, mmu-miR-181a-1-3p, mmu-miR-181a-5p, mmu-miR-181b-1-3p, mmu-miR-181b-2-3p, mmu-miR-181b-5p, mmu-miR-183-3p, mmu-miR-183-5p, mmu-miR-184-3p, mmu-miR-184-5p, mmu-miR-1843a-3p, mmu-miR-1843a-5p, mmu-miR-185-3p, mmu-miR-185-5p,
mmu-miR-1897-3p, mmu-miR-1897-5p, mmu-miR-190a-3p, mmu-miR-190a-5p, mmu-miR-1929-3p, mmu-miR-1929-5p, mmu-miR-1935, mmu-miR-1957b, mmu-miR-1964-3p, mmu-miR-1964-5p, mmu-miR-1966-3p, mmu-miR-1966-5p, mmu-miR-1b-3p, mmu-miR-1b-5p, mmu-miR-212-3p, mmu-miR-212-5p, mmu-miR-218-1-3p, mmu-miR-218-2-3p, mmu-miR-218-5p, mmu-miR-25-3p, mmu-miR-25-5p, mmu-miR-26a-1-3p, mmu-miR-26a-5p, mmu-miR-26b-3p, mmu-miR-26b-5p,
mmu-miR-297a-3p, mmu-miR-297a-5p, mmu-miR-297c-3p, mmu-miR-297c-5p, mmu-miR-299a-3p, mmu-miR-299a-5p, mmu-miR-299b-3p, mmu-miR-299b-5p, mmu-miR-301a-3p, mmu-miR-301a-5p, mmu-miR-301b-3p, mmu-miR-301b-5p, mmu-miR-3064-3p, mmu-miR-3064-5p, mmu-miR-3067-3p, mmu-miR-3067-5p, mmu-miR-3068-3p, mmu-miR-3068-5p, mmu-miR-3069-3p, mmu-miR-3069-5p, mmu-miR-3070a-3p, mmu-miR-3070a-5p, mmu-miR-3070b-3p, mmu-miR-3070b-5p, mmu-miR-3072-3p,
mmu-miR-3072-5p, mmu-miR-3076-3p, mmu-miR-3076-5p, mmu-miR-3081-3p, mmu-miR-3081-5p, mmu-miR-3082-3p, mmu-miR-3082-5p, mmu-miR-3084-3p, mmu-miR-3084-5p, mmu-miR-3089-3p, mmu-miR-3089-5p, mmu-miR-3092-3p, mmu-miR-3092-5p, mmu-miR-3093-3p, mmu-miR-3093-5p, mmu-miR-3097-5p, mmu-miR-3098-3p, mmu-miR-3098-5p, mmu-miR-3099-3p, mmu-miR-3099-5p, mmu-miR-30c-1-3p, mmu-miR-30c-5p, mmu-miR-30d-3p, mmu-miR-30d-5p, mmu-miR-30e-3p,
mmu-miR-30e-5p, mmu-miR-3110-3p, mmu-miR-3110-5p, mmu-miR-3112-3p, mmu-miR-3112-5p, mmu-miR-3113-3p, mmu-miR-3113-5p, mmu-miR-323-3p, mmu-miR-323-5p, mmu-miR-324-3p, mmu-miR-324-5p, mmu-miR-328-3p, mmu-miR-328-5p, mmu-miR-329-3p, mmu-miR-329-5p, mmu-miR-337-3p, mmu-miR-337-5p, mmu-miR-338-5p, mmu-miR-344-3p, mmu-miR-344-5p, mmu-miR-344c-3p, mmu-miR-344c-5p, mmu-miR-344f-3p, mmu-miR-344f-5p, mmu-miR-344g-3p,
mmu-miR-344g-5p, mmu-miR-344h-3p, mmu-miR-344h-5p, mmu-miR-369-3p, mmu-miR-369-5p, mmu-miR-374c-3p, mmu-miR-374c-5p, mmu-miR-375-3p, mmu-miR-375-5p, mmu-miR-377-3p, mmu-miR-377-5p, mmu-miR-378a-3p, mmu-miR-378a-5p, mmu-miR-379-3p, mmu-miR-379-5p, mmu-miR-409-3p, mmu-miR-409-5p, mmu-miR-410-3p, mmu-miR-410-5p, mmu-miR-411-3p, mmu-miR-411-5p, mmu-miR-412-3p, mmu-miR-412-5p, mmu-miR-423-3p, mmu-miR-423-5p,
mmu-miR-455-3p, mmu-miR-455-5p, mmu-miR-463-3p, mmu-miR-463-5p, mmu-miR-465a-3p, mmu-miR-465a-5p, mmu-miR-465b-3p, mmu-miR-465b-5p, mmu-miR-466a-3p, mmu-miR-466a-5p, mmu-miR-466b-3p, mmu-miR-466b-5p, mmu-miR-466e-3p, mmu-miR-466e-5p, mmu-miR-466l-3p, mmu-miR-466l-5p, mmu-miR-466p-3p, mmu-miR-466p-5p, mmu-miR-467a-3p, mmu-miR-467a-5p, mmu-miR-467c-3p, mmu-miR-467c-5p, mmu-miR-467d-3p, mmu-miR-467d-5p, mmu-miR-467e-3p,
mmu-miR-467e-5p, mmu-miR-483-3p, mmu-miR-483-5p, mmu-miR-488-3p, mmu-miR-488-5p, mmu-miR-494-3p, mmu-miR-494-5p, mmu-miR-496a-3p, mmu-miR-496a-5p, mmu-miR-5107-3p, mmu-miR-5107-5p, mmu-miR-5129-3p, mmu-miR-5129-5p, mmu-miR-540-3p, mmu-miR-540-5p, mmu-miR-541-3p, mmu-miR-541-5p, mmu-miR-543-3p, mmu-miR-543-5p, mmu-miR-551b-3p, mmu-miR-551b-5p, mmu-miR-5615-5p, mmu-miR-5620-3p, mmu-miR-5620-5p, mmu-miR-5624-3p,
mmu-miR-5624-5p, mmu-miR-592-3p, mmu-miR-592-5p, mmu-miR-6392-3p, mmu-miR-6392-5p, mmu-miR-665-3p, mmu-miR-665-5p, mmu-miR-666-3p, mmu-miR-666-5p, mmu-miR-669a-3-3p, mmu-miR-669a-3p, mmu-miR-669a-5p, mmu-miR-669c-3p, mmu-miR-669c-5p, mmu-miR-669h-3p, mmu-miR-669h-5p, mmu-miR-669k-3p, mmu-miR-669k-5p, mmu-miR-679-3p, mmu-miR-679-5p, mmu-miR-680, mmu-miR-683, mmu-miR-692, mmu-miR-758-3p, mmu-miR-758-5p,
mmu-miR-770-3p, mmu-miR-770-5p, mmu-miR-877-3p, mmu-miR-877-5p, mmu-miR-878-3p, mmu-miR-878-5p, mmu-miR-880-3p, mmu-miR-880-5p, mmu-miR-881-3p, mmu-miR-881-5p, mmu-miR-9-3p, mmu-miR-9-5p, mmu-miR-92b-3p, mmu-miR-92b-5p, mmu-miR-93-3p, mmu-miR-93-5p, mmu-miR-96-3p, mmu-miR-96-5p, Mn1, Mnt, Mpped2, Mreg, Mroh5, Mrpl10, Mrpl34,
Mrps23, Mrrf, Ms4a18, Msx1, Mtcl3, Mtss2, Myadml2, Myc, Myh6, Myo7a, Mzf1, Ncapd3, Ncbp2, Ncdn, Ncoa7, Ndufa6, Ndufs2, Nfe2, Nherf4, Nhlrc1, Nip7, Nisch, Noa1, Noc4l, Nop9,
Nox3, Npdc1, Nphs1, Nppc, Nptx2, Nrp2, Nrxn2, Nrxn3, Nt5c2, Nutf2, Nutf2-ps1, Nyap2, Ocel1, Odf1, Olfml2b, Olfr13, Olig3, Opn3, Oprl1, Or2h2c, Or2k2, Or4x15, Or4x18, Or51e2, Or5o1,
Or6c3, Orai3, Orc4, Oscar, Osm, Otx2os1, Oxa1l, Paip1, Pak1, Parp14, Pcdhb16, Pcdhga3, Pcgf5, Pclo, Pcolce, Pcsk2os1, Pcsk5, Pdcd4, Pdf, Pdk2, Pdk4, Pfn1, Pheta2, Phf23, Pias1,
Pias2, Pias3, Pias4, Pign, Pigs, Pik3r5, Pim1, Pim2, Pip5k1a, Pitpnb, Pklr, Pla2g3, Plec, Plekhg2, Plekhg6, Plk1, Plk4, Pnkd, Pnpla3, Pola1, Pold3, Polg2, Polh, Polr1a, Polr3f,
Pparg, Ppcdc, Ppp1r16b, Ppp1r3d, Ppp2r3a, Ppp4c, Ppp4r3c2, Prdx6, Prkd1, Prl, Prl2c2, Prlr, Prob1, Proca1, Prok1, Prox1, Prpf4, Prph, Prr3, Prss27, Prune2, Psd, Psmd3, Psme2, Psmg2,
Ptges3l, Ptms, Ptpn1, Ptpn2, Ptpn6, Ptprv, Pvt1, Pycr1, Qsox1, R3hdm2, Rab10, Rab37, Rab39a, Racgap1, Rad54l2, Rai1, Ralbp1, Ralyl, Ranbp1, Ranbp9, Rapgef2, Rapsn, Rarg, Rasa1, Rasa3,
Rasgrp2, Rassf5, Rbfox1, Rbis, Rbm14, Rcan1, Rdh1, Retreg1, Retsat, Rev3l, Rfx4, Rgl3, Rgs20, Rgs3, Rhod, Ripk1, Rit1, Rnf41, Robo2, Robo4, Rom1, Rp1l1, Rpe, Rpgrip1l, Rpl26,
Rpl32, Rpl36, Rpl8, Rras, Rreb1, Rundc3a, Runx1, Rxrb, Sac3d1, Sack1h, Safb2, Samd1, Sarm1, Satb1, Satb2, Sbno1, Scaf11, Scn2a, Scrt2, Sdc4, Sdhaf2, Sema3f, Sema6d, Serf1, Serpina11,
Serpini1, Sertad3, Sertad4, Sgip1, Sgo2a, Sh3d19, Sh3kbp1, Shank2, Shisa9, Sigirr, Sim2, Skic3, Slamf1, Slamf8, Slc13a1, Slc1a2, Slc22a15, Slc25a14, Slc26a6, Slc35a5, Slc35b1, Slc39a8, Slc44a3, Slc6a1, Slc6a7,
Slc9a1, Slc9a5, Slc9a6, Slf1, Slitrk4, Smad7, Smg7, Sncb, Snora7a, Snord37, Snord49a, Snord49b, Snord65, Snord8, Snx16, Snx18, Socs1, Socs2, Socs3, Socs4, Socs5, Socs7, Sod1, Sox5os3, Sox6,
Sox7, Spag8, Spata6l, Spatc1l, Spcs1, Spef1, Sphk1, Spin4, Spink13, Spint2, Spred1, Spsb2, Sptbn2, Srm, Srpx, Ssbp4, St13, Stat5a, Stat5b, Steap4, Stk32c, Svep1, Sympk, Syncrip, Syt5,
Syt6, Syt7, Tagln3, Tal1, Tap2, Tbata, Tbc1d30, Tbrg1, Tbx15, Tecta, Tekt5, Tektip1, Tet1, Tfap2c, Tfdp2, Tgfb3, Thpo, Tial1, Tlcd1, Tle3, Tmed2, Tmed4, Tmem200c, Tmem253, Tmem43,
Tmem60, Tmem74b, Tmprss13, Tnf, Tnfsf12, Tnik, Tnrc18, Tns3, Traf6, Tram1l1, Trappc11, Trib1, Trim10, Trim2, Trim28, Trim29, Trim3, Trim45, Trim55, Triml2, Trmt13, Trmt44, Tspan17, Tspan6, Ttc27,
Tubgcp2, Tut1, Txk, Txndc17, Tyk2, Uba52, Ubc, Ubn2, Use1, Usf1, Usp3, Usp53, Usp6nl, Vasn, Vax1, Vcan, Vip, Vps72, Vrk1, Vrk3, Vsnl1, Vwa7, Wars1, Wnt10a, Wnt2b,
Wnt3, Wnt5a, Wsb1, Yipf2, Zbtb22, Zbtb3, Zbtb44, Zdbf2, Zeb2, Zfp180, Zfp184, Zfp235, Zfp384, Zfp408, Zfp444, Zfp566, Zfp593, Zfp672, Zfp689, Znhit2, Zpbp, Zpld1, Zscan10, Zswim3
